Term: mesenchymal stem cell
Species: Mus musculus
Database: TISSUES (Jensen lab), knowledge channel; confidence from 1 to 5
Description: A special adult stem cell, which is a multipotent stem cell, that can be found in bone marrow and can produce all cell types of bone, cartilage, fat, blood, and connective tissues.
Identifier: BTO:0003298
Parent terms: is a adult stem cell
Aspect: BrendaTissueOBO

Genes annotated directly (3):
- Bbx (bobby sox HMG box containing): confidence 4, UniProtKB-RC
- Kansl1 (KAT8 regulatory NSL complex subunit 1): confidence 4, UniProtKB-RC
- Usp47 (ubiquitin specific peptidase 47): confidence 4, UniProtKB-RC
